Organism: Rattus norvegicus
Source: miEAA, GO Annotations indirect mature

microRNAs (1):
- rno-miR-30e-5p

microRNA set: G protein-coupled adenosine receptor signaling pathway (GO:0001973)
